PDZD2 (Homo sapiens): relations recorded in curated interaction databases

PDZD2 interacts with ADGRB1 (BioGRID) [PMID 23782696]; ANLN (BioGRID) [PMID 31586073]; CHMP4B (BioGRID) [PMID 31586073]; CTNND2 (BIND/BioGRID) [PMID 10896674]; DDX24 (BioGRID) [PMID 26499835]; ECT2 (BioGRID) [PMID 31586073]; ERBIN (BioGRID) [PMID 12370826]; HNRNPL (BioGRID) [PMID 28611215]; MYC (IntAct/BioGRID) [PMID 21150319]; NRXN1 (IntAct/BioGRID) [PMID 12421765]; NUP35 (BioGRID) [PMID 24927568]; NUP43 (BioGRID) [PMID 26912792]; PALS1 (IntAct) [PMID 33864728]; PKP4 (BIND/BioGRID) [PMID 10896674, 12370826]; PRC1 (BioGRID) [PMID 31586073]; PRPF40A (BioGRID) [PMID 26499835]; PTOV1 (BioGRID) [PMID 26499835]; RAB11FIP5 (BioGRID) [PMID 31536960]; RAD21 (BioGRID) [PMID 22145905]; VIRMA (BioGRID) [PMID 29507755].